Set: lps
Species: Homo sapiens
Database: Harmonizome dataset Phosphosite Textmining Biological Term Annotations
Set type: biological term
Association: protein-biological term associations by occurrence of biological term in abstracts of publications describing phosphosite on protein
Measurement: association by text-mining

Genes (75):
ACACA, LY96, PRKCZ, RPS6KB1, PRKCE, PDLIM2, LYN, HNRNPA0, GSK3B, YES1, STAT3, LCP1, CASP1, TGFBR3, ALOX5, STAT5A, LEPR, NCF1, SIRPA, WASL, IKBKB, AIMP1, MYD88, PELI1, TBK1,
RELA, THEMIS2, MTOR, DAZAP1, MAPK3, TICAM2, MAP3K8, RBM4, SIK2, STAT1, FYN, ETS2, CHUK, TIRAP, ATF2, CREB1, GSK3A, BCL10, ADAM17, LPCAT2, ATF1, TAB2, IKBKE, CEBPB, NFKB1,
IRF3, MAPK8, IRF8, H3C1, AKT1, RPS6KA5, JUN, TP53, MAPK1, TAB1, TAB3, PAK1, LRRFIP2, TLR4, FOS, MEF2C, ANXA1, OPTN, LPCAT1, NFKBIA, PXN, SRC, RIPK2, MAPK14, PRKAA1
